Organism: Homo sapiens
Source: Human Phenotype Ontology gene annotations

Genes with this phenotype in their diseases (81):
- ABCC6 (ATP binding cassette subfamily C member 6): Pseudoxanthoma elasticum (ORPHA:758, occasional)
- ACVR1 (activin A receptor type 1): Fibrodysplasia ossificans progressiva (ORPHA:337, very frequent)
- AKT1 (AKT serine/threonine kinase 1): Proteus syndrome (ORPHA:744, very frequent)
- ALK (ALK receptor tyrosine kinase): Large/giant congenital melanocytic nevus (ORPHA:626, occasional); Neuroblastoma (ORPHA:635, occasional)
- ANTXR2 (ANTXR cell adhesion molecule 2): Infantile systemic hyalinosis (ORPHA:2176, very frequent); hyaline fibromatosis syndrome (OMIM:228600, 34/35); Juvenile hyaline fibromatosis (ORPHA:2028, very frequent)
- APC (APC regulator of Wnt signaling pathway): Desmoid tumor (ORPHA:873, very frequent)
- ASAH1 (N-acylsphingosine amidohydrolase 1): Farber lipogranulomatosis (OMIM:228000, 1/1)
- B2M (beta-2-microglobulin): hypoproteinemia, hypercatabolic (OMIM:241600, 1/2)
- BRAF (B-Raf proto-oncogene, serine/threonine kinase): Large/giant congenital melanocytic nevus (ORPHA:626, occasional); Noonan syndrome with multiple lentigines (ORPHA:500, occasional); Syringocystadenoma papilliferum (ORPHA:840, very frequent)
- BTNL2 (butyrophilin like 2): Sarcoidosis (ORPHA:797, occasional)
- C4A (complement C4A (Chido/Rodgers blood group)): Behçet disease (ORPHA:117, very frequent)
- CCR1 (C-C motif chemokine receptor 1): Behçet disease (ORPHA:117, very frequent)
- CDK4 (cyclin dependent kinase 4): Well-differentiated liposarcoma (ORPHA:99971, very frequent)
- COL1A1 (collagen type I alpha 1 chain): Dermatofibrosarcoma protuberans (ORPHA:31112, very frequent)
- COL7A1 (collagen type VII alpha 1 chain): Dystrophic epidermolysis bullosa pruriginosa (ORPHA:89843, occasional)
- CTNNB1 (catenin beta 1): Desmoid tumor (ORPHA:873, very frequent); Pilomatrixoma (ORPHA:91414, very frequent)
- CYLD (CYLD lysine 63 deubiquitinase): Familial multiple trichoepithelioma (ORPHA:867, very frequent); Familial cylindromatosis (ORPHA:211, very frequent)
- DACT1 (dishevelled binding antagonist of beta catenin 1): Townes-Brocks syndrome (ORPHA:857, frequent)
- DDIT3 (DNA damage inducible transcript 3): Myxoid/round cell liposarcoma (ORPHA:99967, very frequent)
- ECM1 (extracellular matrix protein 1): Lipoid proteinosis (ORPHA:530, very frequent)
- ENPP1 (ectonucleotide pyrophosphatase/phosphodiesterase 1): Pseudoxanthoma elasticum (ORPHA:758, occasional)
- ERAP1 (endoplasmic reticulum aminopeptidase 1): Behçet disease (ORPHA:117, very frequent)
- FAS (Fas cell surface death receptor): Behçet disease (ORPHA:117, very frequent)
- FBN1 (fibrillin 1): Stiff skin syndrome (ORPHA:2833, occasional)
- FERMT3 (FERM domain containing kindlin 3): leukocyte adhesion deficiency 3 (OMIM:612840)
- FGFR1 (fibroblast growth factor receptor 1): Encephalocraniocutaneous lipomatosis (ORPHA:2396, very frequent)
- FGFR2 (fibroblast growth factor receptor 2): Cutis gyrata-acanthosis nigricans-craniosynostosis syndrome (ORPHA:1555, very frequent)
- FUS (FUS DNA/RNA binding protein): Myxoid/round cell liposarcoma (ORPHA:99967, very frequent)
- GLA (galactosidase alpha): Fabry disease (ORPHA:324, very frequent)
- GLS (glutaminase): infantile cataract, skin abnormalities, glutamate excess, and impaired intellectual development (OMIM:618339, 1/1)
- GNAS (GNAS complex locus): Progressive osseous heteroplasia (ORPHA:2762, very frequent)
- HACE1 (HECT domain and ankyrin repeat containing E3 ubiquitin protein ligase 1): Neuroblastoma (ORPHA:635, occasional)
- HLA-B (major histocompatibility complex, class I, B): Behçet disease (ORPHA:117, very frequent)
- HLA-DRB1 (major histocompatibility complex, class II, DR beta 1): Sarcoidosis (ORPHA:797, occasional)
- HMGA2 (high mobility group AT-hook 2): Well-differentiated liposarcoma (ORPHA:99971, very frequent); 12q14 microdeletion syndrome (ORPHA:94063, occasional)
- IDH1 (isocitrate dehydrogenase (NADP(+)) 1): Ollier disease (ORPHA:296, frequent); Maffucci syndrome (ORPHA:163634, frequent)
- IDH2 (isocitrate dehydrogenase (NADP(+)) 2): Ollier disease (ORPHA:296, frequent); Maffucci syndrome (ORPHA:163634, frequent)
- IFNG (interferon gamma): tuberous sclerosis 2 (OMIM:613254)
- IFNGR1 (interferon gamma receptor 1): Behçet disease (ORPHA:117, very frequent)
- IL10 (interleukin 10): Behçet disease (ORPHA:117, very frequent)
- IL12A (interleukin 12A): Behçet disease (ORPHA:117, very frequent)
- IL12A-AS1 (IL12A antisense RNA 1): Behçet disease (ORPHA:117, very frequent)
- IL23R (interleukin 23 receptor): Behçet disease (ORPHA:117, very frequent)
- INSR (insulin receptor): Insulin-resistance syndrome type A (ORPHA:2297, very frequent)
- KIF11 (kinesin family member 11): Microcephaly-chorioretinopathy-lymphedema syndrome (ORPHA:2526, occasional)
- KLRC4 (killer cell lectin like receptor C4): Behçet disease (ORPHA:117, very frequent)
- KRAS (KRas proto-oncogene, GTPase): Encephalocraniocutaneous lipomatosis (ORPHA:2396, very frequent)
- LEMD3 (LEM domain containing 3): Melorheostosis with osteopoikilosis (ORPHA:1879, occasional); 12q14 microdeletion syndrome (ORPHA:94063, occasional)
- LIN28B (lin-28 RNA binding posttranscriptional regulator B): Neuroblastoma (ORPHA:635, occasional)
- LMO1 (LIM domain only 1): Neuroblastoma (ORPHA:635, occasional)
- LSS (lanosterol synthase): Autosomal recessive palmoplantar keratoderma and congenital alopecia (ORPHA:1366, very frequent)
- MDM2 (MDM2 proto-oncogene): Well-differentiated liposarcoma (ORPHA:99971, very frequent)
- MEFV (MEFV innate immunity regulator, pyrin): Behçet disease (ORPHA:117, very frequent)
- MMP14 (matrix metallopeptidase 14): Multicentric osteolysis-nodulosis-arthropathy spectrum (ORPHA:371428, frequent)
- MMP2 (matrix metallopeptidase 2): multicentric osteolysis, nodulosis, and arthropathy (OMIM:259600, 2/6); Multicentric osteolysis-nodulosis-arthropathy spectrum (ORPHA:371428, frequent)
- MYCN (MYCN proto-oncogene, bHLH transcription factor): Neuroblastoma (ORPHA:635, occasional)
- MYSM1 (Myb like, SWIRM and MPN domains 1): Congenital progressive bone marrow failure-B-cell immunodeficiency-skeletal dysplasia syndrome (ORPHA:508542, occasional)
- NAGA (alpha-N-acetylgalactosaminidase): Alpha-N-acetylgalactosaminidase deficiency type 2 (ORPHA:79280, very frequent)
- NOTCH3 (notch receptor 3): Infantile myofibromatosis (ORPHA:2591, very frequent)
- NRAS (NRAS proto-oncogene, GTPase): Large/giant congenital melanocytic nevus (ORPHA:626, occasional)
- OCRL (OCRL inositol polyphosphate-5-phosphatase): oculocerebrorenal syndrome (OMIM:309000)
- PDGFB (platelet derived growth factor subunit B): Dermatofibrosarcoma protuberans (ORPHA:31112, very frequent)
- PDGFRB (platelet derived growth factor receptor beta): Infantile myofibromatosis (ORPHA:2591, very frequent)
- PHOX2B (paired like homeobox 2B): Neuroblastoma (ORPHA:635, occasional)
- POMP (proteasome maturation protein): proteasome-associated autoinflammatory syndrome 2 (OMIM:618048, 1/1)
- PORCN (porcupine O-acyltransferase): Focal dermal hypoplasia (ORPHA:2092, frequent)
- PTEN (phosphatase and tensin homolog): Bannayan-Riley-Ruvalcaba syndrome (ORPHA:109, frequent); Cowden syndrome (ORPHA:201, frequent); Segmental outgrowth-lipomatosis-arteriovenous malformation-epidermal nevus syndrome (ORPHA:137608, very frequent)
- PTH1R (parathyroid hormone 1 receptor): Ollier disease (ORPHA:296, frequent)
- PTPN11 (protein tyrosine phosphatase non-receptor type 11): Noonan syndrome with multiple lentigines (ORPHA:500, occasional)
- RAF1 (Raf-1 proto-oncogene, serine/threonine kinase): Large/giant congenital melanocytic nevus (ORPHA:626, occasional); Noonan syndrome with multiple lentigines (ORPHA:500, occasional)
- SALL1 (spalt like transcription factor 1): Townes-Brocks syndrome (ORPHA:857, frequent)
- SOX5 (SRY-box transcription factor 5): Large/giant congenital melanocytic nevus (ORPHA:626, occasional)
- STAT4 (signal transducer and activator of transcription 4): Behçet disease (ORPHA:117, very frequent)
- TEK (TEK receptor tyrosine kinase): Blue rubber bleb nevus syndrome (ORPHA:1059, frequent)
- TLR4 (toll like receptor 4): Behçet disease (ORPHA:117, very frequent)
- TNFRSF11A (TNF receptor superfamily member 11a): Juvenile Paget disease (ORPHA:2801, occasional)
- TNFRSF11B (TNF receptor superfamily member 11b): Juvenile Paget disease (ORPHA:2801, occasional)
- TSC1 (TSC complex subunit 1): tuberous sclerosis 1 (OMIM:191100)
- TSC2 (TSC complex subunit 2): tuberous sclerosis 2 (OMIM:613254)
- UBAC2 (UBA domain containing 2): Behçet disease (ORPHA:117, very frequent)
- ZEB2 (zinc finger E-box binding homeobox 2): Large/giant congenital melanocytic nevus (ORPHA:626, occasional)

Genes in whose patients this phenotype was looked for and not seen (1):
- MMP14 : Winchester syndrome (OMIM:277950, 0/2)

Further genes annotated to more specific terms (3):
- COL5A1 (collagen type V alpha 1 chain)
- COL5A2 (collagen type V alpha 2 chain)
- IARS2 (isoleucyl-tRNA synthetase 2, mitochondrial)

Phenotype: Subcutaneous nodule
Slightly elevated lesions on or in the skin with a diameter of over 5 mm.
Identifier: HP:0001482
Synonyms: Firm lump under the skin; Growth of abnormal tissue under the skin
Parent terms: is a Skin nodule
Child terms with annotated genes: Periarticular subcutaneous nodules (2); Subcutaneous spheroids (3)
